SLC39A10
Homo sapiens, Enrichr library Enrichr Submissions TF-Gene Coocurrence

Set type: genes that most often occur with a transcription factor in gene lists submitted by users
Resource: http://amp.pharm.mssm.edu/Enrichr

Genes (299):
HSP90AA1, HMGCS1, AKAP12, GLS, TRAF3, SPARC, CCND2, KITLG, SERPINH1, CHD6, SNX10, PDPK1, VIM, HOOK2, AURKB, RTN4, IDH1, ITGAV, CA2, ANLN, TNFRSF21, CITED2, CLTC, ACTN1, ITM2C,
FAT1, FHL2, PSAT1, DHCR24, PLS3, PIGU, CAMK2D, LRP8, PALLD, CCNG1, ENAH, SPP1, ANXA1, SERPINE2, IGFBP5, PRG2, CLIC4, ACTR3, F3, MYC, SOX4, AHNAK, SQLE, SLC38A1, PRKACB,
DUSP6, CRIM1, NREP, HOOK1, UTRN, APP, PIK3R1, FLNB, DDX21, CCNA2, DST, HSPD1, LRIG1, PAM, ATP2B4, SULF2, FKBP5, ABCA1, PRNP, ITGB1, IDI1, VSIG2, RRM2, SLC7A5, NDRG1,
TIMP3, ASPM, CDK6, KLF6, CDKN1A, PRKCSH, PHLDA1, STAT1, PLK2, SEMA3C, FABP5, ARHGAP18, ATP2B1, TSC22D1, SLC2A1, CNN3, TOP2A, CTDSP2, EMP1, HNRNPU, TXNIP, PTP4A3, LPAR1, IRS1, TUBA4A,
ATP1B1, MEST, DDIT4, SLC20A1, SLC6A6, GPI, TUBB2A, MRTFA, LAMC1, DHX15, CXCR4, HHAT, FNBP1L, CCND1, LMNB1, BHLHE40, HSPH1, EGR1, LBR, SLC4A7, CDK1, ROBO1, LMO7, ADD3, CDH2,
SOAT2, TUBA1A, CENPF, TFRC, HSPB1, TPM1, KLF4, TNS3, NUCKS1, HIF1A, CTSC, ACTB, PTMA, CAPN2, PPP3CA, SCD, LPGAT1, FADS1, IGF1R, OSBPL8, TGFBR2, CAV1, EMB, CSE1L, RHOB,
FNDC3B, MEF2C, CADM1, COLEC11, SPRED1, BCAT1, JAG1, LDHA, ODC1, TIMP2, ELOVL6, TCF4, DLC1, FOS, PLPP3, YWHAZ, HSP90AB1, MLF2, ADAMTS1, HSPA8, MARCKSL1, JUN, BTG1, RGS2, TSPAN5,
MARCKS, BMPR2, MCM6, STK17B, CCN1, PMEPA1, NCOA3, CHEK2, PSD3, MCM3, PKN1, SGK1, DUSP4, MSMO1, ST8SIA4, DNPEP, BASP1, PGM2L1, VCAN, PCDHB16, BTG2, ARRDC3, ENC1, PABPC1, SORL1,
NAV1, ANXA2, ALCAM, CKB, PDCD4, SLC16A1, PRKAR2B, MAP1B, POLR1G, DPYSL3, HSP90B1, HSPA5, SERPINB8, IGFBP3, SLC7A11, CCNB1, KCTD12, POLR1B, NAP1L1, S100A10, ETS1, SLC7A1, KPNA2, LPP, CD44,
MMD, SLC2A3, GJA1, STMN1, ECT2, CDC42EP3, DPYSL2, CELSR1, FN1, TUBB, MT2A, DUSP1, CLU, NFIB, EFNB2, MYH10, EPHA4, ADGRL2, DCLK1, PCDH7, TINAGL1, MAD2L1, ATP1A1, DTL, PITRM1,
TGFBI, ID2, CTNNB1, PKM, ITPR1, CSTB, BCL2, PTP4A1, DDR2, SMIM29, INSIG1, NRP1, CCN2, SMC2, TUBA1B, PLOD2, NAMPT, TBL1XR1, ZFP36L1, ARL4C, IVNS1ABP, OXR1, B3GNT2, CDCA7, HMGCR,
CELF2, GLUL, SLC12A2, TMPO, ETV5, ARID5B, PODXL, CD55, NR3C1, B2M, ITGA6, NUAK1, MYO1B, ID3, SLC40A1, MKI67, PXDN, ABLIM1, AZIN1, COL5A2, LGALSL, THBS1, SLC38A2, EPRS1
